Organism: Homo sapiens
Source: miEAA, GO Annotations indirect mature

microRNAs (77):
- hsa-let-7a-3p
- hsa-let-7b-3p
- hsa-let-7f-1-3p
- hsa-let-7f-2-3p
- hsa-let-7g-5p
- hsa-miR-106a-3p
- hsa-miR-1185-1-3p
- hsa-miR-1185-2-3p
- hsa-miR-1228-3p
- hsa-miR-125a-5p
- hsa-miR-1266-3p
- hsa-miR-1267
- hsa-miR-128-3p
- hsa-miR-132-3p
- hsa-miR-1324
- hsa-miR-145-5p
- hsa-miR-146a-5p
- hsa-miR-148a-3p
- hsa-miR-155-5p
- hsa-miR-15b-5p
- hsa-miR-181a-5p
- hsa-miR-188-5p
- hsa-miR-18a-5p
- hsa-miR-18b-5p
- hsa-miR-192-3p
- hsa-miR-196a-3p
- hsa-miR-200a-3p
- hsa-miR-200b-3p
- hsa-miR-203a-3p
- hsa-miR-205-5p
- hsa-miR-206
- hsa-miR-2115-3p
- hsa-miR-212-3p
- hsa-miR-2276-5p
- hsa-miR-27a-3p
- hsa-miR-27b-3p
- hsa-miR-300
- hsa-miR-323a-3p
- hsa-miR-324-5p
- hsa-miR-329-3p
- hsa-miR-361-5p
- hsa-miR-3613-3p
- hsa-miR-362-3p
- hsa-miR-371a-5p
- hsa-miR-372-5p
- hsa-miR-374a-3p
- hsa-miR-381-3p
- hsa-miR-425-5p
- hsa-miR-4469
- hsa-miR-4502
- hsa-miR-4666a-3p
- hsa-miR-4757-5p
- hsa-miR-4789-5p
- hsa-miR-484
- hsa-miR-486-5p
- hsa-miR-495-5p
- hsa-miR-503-3p
- hsa-miR-503-5p
- hsa-miR-505-3p
- hsa-miR-5089-3p
- hsa-miR-548av-3p
- hsa-miR-548g-3p
- hsa-miR-5680
- hsa-miR-5702
- hsa-miR-6072
- hsa-miR-624-3p
- hsa-miR-642a-5p
- hsa-miR-6501-5p
- hsa-miR-652-3p
- hsa-miR-6744-3p
- hsa-miR-6891-3p
- hsa-miR-6892-3p
- hsa-miR-7152-5p
- hsa-miR-8485
- hsa-miR-937-5p
- hsa-miR-944
- hsa-miR-98-3p

microRNA set: paraxial mesoderm morphogenesis (GO:0048340)
